MP_DECREASED_SUSCEPTIBILITY_TO_EXPERIMENTAL_AUTOIMMUNE_ENCEPHALOMYELITIS
Mus musculus, MSigDB 2026.2.Mm, Mammalian Phenotype Ontology

reduced likelihood that an organism will develop disease symptoms similar to human multiple sclerosis upon induction with antigens to Myelin Basic Protein (MBP), Proteolipid Protein (PLP), and/or Myelin Oligodendrocyte glycoprotein (MOG)

Exact source: MP:0004800

Members (82):
Arid5a Batf Bcl2l1 Btk C3ar1 Ccl2 Ccr1 Ccr2 Ccr6 Ccr8 Cd276 Cd28 Cd44 Cd5 Cd74 Ciita Clec1a Clec4d Clec4e Crh Csf2 Dock10 Dock8 Dusp10 Ephb6
Ern1 Fcer1g Fcgr3 Ghrh Ghrhr Gpr174 Gt(ROSA)26Sor H2-Ab1 H2-DMa H2-T23 Hrh3 Il13 Il17a Il17c Il17f Il17rc Il21 Il23a Il23r Irak1 Irf1 Itgax Lta Map4k3 Mir155
Mmp9 Mog Mospd2 Myd88 Nek7 Nfatc1 Ninj1 Nlrp10 Nlrp3 Pdcd4 Pla2g4a Prkcq Rel Rftn1 Rorc Shcbp1 Skap2 Slamf9 Slc1a5 Slfn8 Socs1 Spn Stk17b Tbx21 Tlr9
Tnf Tnfrsf1a Tnfsf15 Tyrobp Usp15 Zfp36 Zranb1
